positive regulation of tongue muscle cell differentiation
Rattus norvegicus, Gene Ontology annotations

Any process that activates or increases the frequency, rate or extent of tongue muscle cell differentiation.

Identifier: GO:2001037
Parent terms: is a positive regulation of skeletal muscle fiber differentiation; is a regulation of tongue muscle cell differentiation
Regulates: positively regulates tongue muscle cell differentiation
Aspect: biological process
Evidence codes: IEA electronic annotation; ISO sequence orthology

Genes annotated directly (2):
- Tbx1 (T-box transcription factor 1): involved in, ISO
- Cyp26b1 (cytochrome P450, family 26, subfamily b, polypeptide 1): involved in, IEA; ISO
